monopolar mitotic spindle nucleated from old spindle pole body
Schizosaccharomyces pombe, PomBase single-locus phenotype annotations

A physical cellular phenotype in which the mitotic spindle forms with microtubules emanating from only one pole, nucleated from the old spindle pole body.

Identifier: FYPO:0006592
Synonyms: monopolar mitotic spindle nucleated from old SPB; monopolar mitotic spindle nucleated from old spindle pole body during mitotic cell cycle; monopolar mitotic spindle nucleated from old spindle pole body during vegetative growth
Parent terms: is a monopolar mitotic spindle

Genes whose perturbation gives this phenotype (3):
- cut11 (spindle pole body docking protein Cut11): cut11-1 (amino_acid_mutation, Not assayed or wild type, microscopy) PMID:19487457
- cut12 (protein Cut12): cut12-1 (partial_amino_acid_deletion, Not assayed or wild type, microscopy) PMID:19487457
- pcp1 (gamma tubulin complex linker, pericentrin/kendrin Pcp1): pcp1-18 (amino_acid_mutation, Not assayed or wild type, cell growth assay) PMID:19942852; pcp1-15 (amino_acid_mutation, Not assayed or wild type, cell growth assay) PMID:19942852
